Organism: Arabidopsis thaliana
Source: Gene Ontology annotations
Aspect: cellular component
Evidence codes: IBA biological aspect of ancestor; IEA electronic annotation

Genes annotated directly (3):
- AT1G17130 (coiled-coil protein (DUF572)): part of, IBA; IEA
- AT2G32050 (cell cycle control-like protein (DUF572)): part of, IBA; IEA
- AT3G43250 (coiled-coil protein (DUF572)): part of, IBA; IEA

Genes annotated directly: part of, IBA (5):
- MAC3A (MOS4-associated complex 3A)
- MAC3B (MOS4-associated complex 3B)
- MAC5A (CCCH-type zinc fingerfamily protein with RNA-binding domain-containing protein)
- MAC5B (CCCH-type zinc fingerfamily protein with RNA-binding domain-containing protein)
- MAC5C (CCCH-type zinc fingerfamily protein with RNA-binding domain-containing protein)

GO term: U2-type catalytic step 1 spliceosome
A spliceosomal complex that is formed by the displacement of the U1 and U4 snRNPs from the precatalytic spliceosome; the U2, U5 and U6 snRNPs remain associated with the mRNA. This complex, sometimes called the activated spliceosome, is the catalytically active form of the spliceosome, and includes many proteins in addition to those found in the U2, and U5 and U6 snRNPs.
Identifier: GO:0071006
Synonyms: major catalytic step 1 spliceosome; U2-type activated spliceosome
Parent terms: is a U2-type spliceosomal complex; is a catalytic step 1 spliceosome
